# eye pigment granule organization (GO:0008057)

Organism: Mus musculus
Source: miEAA, GO Annotations indirect mature

microRNAs (3):
- mmu-miR-362-5p
- mmu-miR-223-3p
- mmu-miR-340-5p
